# collagen-activated signaling pathway

Organism: Gallus gallus
Source: Gene Ontology annotations
Aspect: biological process
Evidence codes: IEA electronic annotation

The series of molecular signals initiated by collagen binding to a cell surface receptor, and ending with the regulation of a downstream cellular process, e.g. transcription.

Genes annotated directly (3):
- ITGA2 (integrin subunit alpha 2): involved in, IEA
- ITGA11 (integrin subunit alpha 11): involved in, IEA
- JAK2 (Janus kinase 2): involved in, IEA

Further genes annotated to more specific terms (4):
- COL4A2 (collagen type IV alpha 2 chain)
- DDR1 (discoidin domain receptor tyrosine kinase 1)
- DDR2 (discoidin domain receptor tyrosine kinase 2)
- DDR2L (discoidin domain receptor tyrosine kinase 2 like)

Identifier: GO:0038065
Synonyms: collagen-activated signalling pathway
Parent terms: is a cell surface receptor signaling pathway
Child terms with annotated genes: collagen-activated tyrosine kinase receptor signaling pathway (4)
